Human rhinovirus A41 1D (VP1)
Homo sapiens, Enrichr library Virus-Host PPI P-HIPSTer 2020

Set type: human proteins that interact, or are predicted to interact, with a virus or viral protein
Resource: http://phipster.org/

Genes (34):
TRIB3, CD55, YWHAE, SRPK2, YWHAH, ELAVL1, CSNK2A1, SRC, YWHAZ, ATM, NPM1, UBC, VARS1, EZR, STAT3, FN1, SUMO2, CDK2, ICAM1, BRCA1, CD8A, YWHAG, SFN, YWHAQ, BAG3,
YWHAB, PFAS, CUL1, VCAM1, GRB2, STAT1, GSK3B, EP300, APP
